GO term: regulation of protein lipidation
Species: Xenopus laevis
Database: Gene Ontology annotations
Description: Any process that modulates the frequency, rate or extent of protein lipidation.
Identifier: GO:1903059
Synonyms: regulation of lipid:protein modification; regulation of protein amino acid lipidation
Parent terms: is a regulation of macromolecule biosynthetic process; is a regulation of protein modification process; is a regulation of lipoprotein metabolic process
Regulates: regulates protein lipidation
Aspect: biological process
Evidence codes: ISS sequence or structural similarity

Genes annotated directly (1):
- rabl3.S (RAB, member of RAS oncogene family-like 3 S homeolog): acts upstream of or within, ISS
